Organism: Candida albicans SC5314
Source: Gene Ontology annotations
Aspect: cellular component
Evidence codes: IBA biological aspect of ancestor

Genes annotated directly: part of, IBA (8):
CAALFM_C402780WA, CCT2, CCT3, CCT5, CCT6, CCT7, CCT8, TCP1

GO term: chaperonin-containing T-complex
A multisubunit ring-shaped complex that mediates protein folding in the cytosol without a cofactor.
Identifier: GO:0005832
Synonyms: CCT particle; TriC
Parent terms: is a protein folding chaperone complex; part of cytosol
